Organism: Caenorhabditis elegans
Source: Alliance of Genome Resources curated wild-type expression

Genes expressed here (7):
- hlh-2 (Helix-loop-helix protein hlh-2): (Nematoda Life Stage, in situ reporter) PMID:14701877; (Nematoda Life Stage, in situ reporter) PMID:26159995; 1 more
- lag-1 (Suppressor of hairless protein homolog): (Nematoda Life Stage, in situ reporter) PMID:23483278
- lag-2 (Protein lag-2): (Nematoda Life Stage, in situ reporter) PMID:8001154
- let-60 (Ras protein let-60): (Nematoda Life Stage, in situ reporter) PMID:9533963
- lin-12 (lin-12/Notch intracellular domain): (Nematoda Life Stage, in situ reporter) PMID:8647389; (Nematoda Life Stage, in situ reporter) PMID:9671583; 1 more
- nhr-67 (Nuclear hormone receptor family member nhr-67): (Nematoda Life Stage, in situ reporter) PMID:21718694
- sel-8 (Protein lag-3): (Nematoda Life Stage, in situ reporter) PMID:10884418

Structure: Z1.ppp
post-embryonic cell of pedigree Z1.ppp
Identifier: WBbt:0007667
Parent terms: is a Z1.ppx/Z4.aax
